PMC2373983__F1
Homo sapiens, Harmonizome dataset PFOCR Pathway Figure Associations 2024

Human T-Cell Leukemia Virus Type 1 Blunts Signaling by Interferon Alpha (Pathway Figure Optical Character Recognition, )

Study: PMC2373983
Link: https://pfocr.wikipathways.org/figures/PMC2373983__F1.html
Set type: pathway
Association: protein-pathway associations extracted from figures in published literature
Measurement: association by literature curation

Genes (7):
GBP1 IFNAR1 IFNAR2 IRF1 IRF9 ISG15 STAT2
